Organism: Macaca mulatta
Source: Gene Ontology annotations
Aspect: cellular component
Evidence codes: IEA electronic annotation

Genes annotated directly (1):
- DNAJC11 (DnaJ heat shock protein family (Hsp40) member C11): part of, IEA

GO term: MIB complex
A mitochondrial intermembrane space bridging complex consisting of components of the MICOS complex in the inner mitochondrial membrane, the SAM complex in the outer membrane, a conserved DNAJ protein (human DNAJC11) and Metaxin 1.
Identifier: GO:0140275
Synonyms: mitochondrial intermembrane space bridging complex; mitofilin complex
Parent terms: is a inner mitochondrial membrane protein complex
